Organism: Drosophila melanogaster
Source: Alliance of Genome Resources disease annotations
Evidence codes: IEA electronic annotation

Associated genes (1):
- Idua (alpha-L-iduronidase): implicated via orthology, IEA based on IDUA (Hsa)

Disease: mucopolysaccharidosis Ih/s
A mucopolysaccharidosis I characterized by an intermediate severity of symptoms including short stature, corneal clouding, joint stiffening, umbilical hernia, dysostosis multiplex, hepatosplenomegaly, and little to no intellectual dysfunction that has material basis in homozygous or compound heterozygous mutation in the IDUA gene on chromosome 4p16.3.
Identifier: DOID:0111389
Synonyms: MPS1H/S; MPS1-HS; MPSIH/S; mucopolysaccharidosis, MPS-I-H/S; Mucopolysaccharidosis type 1H/S; Mucopolysaccharidosis Type Ih S
Parent terms: is a autosomal recessive disease; is a mucopolysaccharidosis I
